Pulmonary Eosinophilia
Homo sapiens, Harmonizome dataset DisGeNET Gene-Disease Associations

Link: https://www.disgenet.org/browser/0/1/0/C0034068
Set type: disease
Association: gene-disease associations curated from genetic association studies
Measurement: genetic association by data aggregation from genome-wide association and other genetic association studies

Genes (69):
ALPL, CASP8, CCL11, CCL16, CCL2, CCL24, CCL4, CCL5, CCR3, CD1A, CD68, CEL, CHI3L1, CPA3, CPA4, CRP, CST1, CXCL1, CXCL8, CXCR2, CYSLTR1, DNASE1L3, EPX, FEV, GPR183,
HMOX1, HTR2A, IL11, IL13, IL13RA1, IL17A, IL1A, IL1B, IL1R1, IL25, IL3, IL33, IL33R, IL37, IL4, IL5, IL5RA, ISYNA1, KCNIP3, LGMN, MIF, MYD88, MYDGF, NLRC4, NLRP3,
P2RY12, PARP9, PDGFRA, PIN1, POSTN, RNASE2, SERPINA1, SIGLEC8, SIRT2, SLC27A4, SLC27A5, STAT4, TAC1, TGFB1, THBS1, TMPRSS11D, TNF, TRAF3IP2, TXN
